# YbaQ iModulon

Organism: Escherichia coli K-12 MG1655
Source: iModulonDB, dataset precise815
Method: independent component analysis of an RNA expression compendium
Expression variance explained: 0.12%

Member genes:
- ybaQ (b0483): putative DNA-binding transcriptional regulator YbaQ [Transcription]
- xisD (b4633): excisionase
- ymcF (b4723): protein YmcF
- yohC (b2135): putative inner membrane protein [Function unknown]
- yfeC (b2398): putative DNA-binding transcriptional regulator YfeC [Replication, recombination and repair]
- yfeD (b2399): putative DNA-binding transcriptional regulator YfeD [Replication, recombination and repair]

Category: Unknown
